Organism: Schizosaccharomyces pombe
Source: Gene Ontology annotations
Aspect: cellular component
Evidence codes: HDA high-throughput direct assay; IBA biological aspect of ancestor; IC inferred by curator; IDA direct assay; IEA electronic annotation; IPI physical interaction; ISS sequence or structural similarity; NAS non-traceable author statement

Genes annotated directly (33):
- cyk3 (cytokinesis protein Cyk3): is active in, IDA (existence overlaps cell quiescence) PMID:22573890
- ede1 (EPS15 repeat-containing family actin cortical patch component protein): is active in, HDA PMID:16823372
- skb1 (protein arginine N-methyltransferase Skb1): is active in, HDA PMID:16823372 | located in, IEA
- klp3 (kinesin-like protein Klp3): is active in, HDA PMID:16823372
- sac11 (inositol polyphosphate phosphatase): is active in, IDA PMID:23457617
- mob2 (protein kinase activator Mob2): is active in, IDA PMID:12456722; IDA PMID:16325501 | located in, IEA
- rho4 (Rho family GTPase Rho4): is active in, IDA (existence overlaps mitotic interphase) PMID:12653963
- apl3 (AP-2 adaptor complex subunit Alp3): is active in, HDA PMID:16823372
- hrd1 (synviolin family ubiquitin-protein ligase Hrd1): is active in, HDA PMID:16823372
- pan1 (actin cortical patch component protein PanI): is active in, HDA PMID:10759889
- ste20 (target of rapamycin complex 2 subunit ste20): is active in, IDA PMID:31477575
- dhc1 (dynein heavy chain, minus-end directed microtubule motor Dhc1): is active in, IDA (existence overlaps meiotic prophase I) PMID:30649994; IBA | located in, IEA
- SPOM_SPBC1271.10C (transporter): is active in, HDA PMID:16823372 | located in, IEA
- cam2 (myosin I light chain Cam2): is active in, IDA (existence overlaps meiosis I cell cycle phase) PMID:17202724
- num1 (dynein-anchoring factor Num1): is active in, IDA (existence overlaps meiotic prophase I) PMID:16585273; IDA (existence overlaps meiotic prophase I) PMID:16624923 | located in, IEA
- syt22 (guanyl-nucleotide exchange factor): is active in, IDA PMID:19431238
- tor1 (TORC2 serine/threonine protein kinase Tor1): is active in, IC
- tip1 (CLIP170 family protein Tip1): is active in, IDA (existence overlaps meiotic prophase I) PMID:16624923
- lsb1 (SH3 domain-containing protein): located in, IDA PMID:25040903
- cmk2 (MAPK-activated protein kinase Cmk2): is active in, IDA PMID:12135745
- aps2 (AP-2 adaptor complex subunit Aps2): is active in, IC
- arp1 (centractin family actin-like protein Arp1): is active in, IPI with jnm1 PMID:25736293
- mam2 (pheromone p-factor receptor Mam2): is active in, IDA (existence overlaps cellular response to pheromone) PMID:27020743
- SPOM_SPAC10F6.15 (uncharacterized protein): is active in, HDA PMID:16823372 | located in, IEA
- opy1 (protein opy1): is active in, IDA PMID:28784611
- lsb5 (protein lsb5): is active in, HDA PMID:16823372 | located in, IEA
- pck2 (protein kinase C Pck2): is active in, ISS
- vps20 (ESCRT-III subunit protein VPS20): is active in, HDA PMID:16823372 | located in, IEA
- arf6 (ADP-ribosylation factor-like protein Arf6): is active in, IDA PMID:23457617
- dli1 (meiotic dynein intermediate light chain Dli1/Dil1): is active in, IDA PMID:25736293
- cdc42 (Rho family GTPase Cdc42): is active in, IDA PMID:29930085 | located in, IEA
- SPOM_SPBC25B2.10 (Usp (universal stress protein) family protein): is active in, NAS
- SPOM_SPCC1494.08C (uncharacterized protein): is active in, HDA PMID:16823372

Genes annotated directly: is active in, IBA (4):
alp11, arp2, cdc3, ppk1

Genes annotated directly: located in, IEA (19):
cdr2 eng2 for3 mid1 mid2 rga1 rga10 rga6 rga8 rga9 rng10 scd2 sle1 spn1 spn2 spn3 spn4 SPOM_SPBC776.06C syp1

Genes annotated directly: is active in, IBA | located in, IEA (7):
rga2, gap1, rga3, rga4, rng2, rga5, rga7

Further genes annotated to more specific terms (178):
dlc1 rgf3 ist2 dam1 dma1 pil1 gef3 pdk1 osh3 mal3 kin1 arc3 sbg1 plh1 are2 pxl1 tea3 vrp1 cho2 rgf2 mor2 klp5 arc4 arp3 scs22
rgf1 ucp3 mob1 osh6 act1 slf1 nif1 spn6 spn5 SPOM_SPBC19C2.10 acp2 are1 cdc15 etd1 par1 crn1 ent1 tcb1 lsb4 rng3 tea4 gef2 rtn1 mam1 chr4
ssp1 fim1 ppk29 bun107 myo1 myo2 ice2 dis2 hob2 tea1 sec5 pom2 bbc1 hob1 gpa1 gmf1 cdc4 stg1 pun1 orb6 sec6 twf1 pob1 shd1 cdc8
pom1 pck1 spa2 tea2 hob3 nak1 cam1 pal1 exo8 apl1 wsp1 rng8 pof6 erg11 fic1 sec15 ste7 pub2 shk1 yop1 ost1 app1 scs2 cdc12 ras1
bgs1 scd1 syb1 ltc2 meu17 rng9 end4 yap18 imp2 tts1 slm1 chc1 klp2 dic1 wee1 clc1 sec3 tcb3 rad24 msy2 rlc1 abp1 bip1 aip1 acp1
paa1 dga1 ppb1 bgs4 exo70 gyp3 nod1 sec10 sec2 gef1 ppk38 rho1 sec63 klp8 myp2 arc2 cdr1 klp6 adf1 tcb2 arc5 inp53 myo52 ain1 ssm4
duc1 ync13 blt1 myo51 mod5 dip1 pmt3 ole1 sec8 msy1 clp1 ase1 ost4 pil2 sec24 ppk30 bzz1 apm4 ste4 mto1 knk1 end3 ypt3 ltc1 pos1
arc1 spn7 sid2

GO term: cell cortex
The region of a cell that lies just beneath the plasma membrane and often, but not always, contains a network of actin filaments and associated proteins.
Identifier: GO:0005938
Parent terms: is a cytoplasm; part of cell periphery
Child terms with annotated genes: exocyst (9); septin ring (13); cortical cytoskeleton (114); septin complex (7); cleavage apparatus septin structure (12); cortical endoplasmic reticulum (29); endocytic patch (52); cortical dynamic polarity patch (13); cell cortex region (112)
